# PD226841

Organism: Homo sapiens
Source: Probes & Drugs

Targets (14):
- TDP1 (tyrosyl-DNA phosphodiesterase 1): biochemical pActivity 4.1
- HPGD (15-hydroxyprostaglandin dehydrogenase): biochemical pActivity 4.75
- GAA (alpha glucosidase): biochemical pActivity 4.55
- KMT2A (lysine methyltransferase 2A): biochemical pActivity 4.4
- MIF (macrophage migration inhibitory factor): biochemical pActivity 5.68
- GLA (galactosidase alpha): biochemical pActivity 4.45
- NPSR1 (neuropeptide S receptor 1): biochemical pActivity 5.1
- IMPA1 (inositol monophosphatase 1): biochemical pActivity 4.8
- RAB9A (RAB9A, member RAS oncogene family): biochemical pActivity 5.25
- MEN1 (menin 1): biochemical pActivity 4.4
- POLB (DNA polymerase beta): biochemical pActivity 5.45
- ALDH1A1 (aldehyde dehydrogenase 1 family member A1): biochemical pActivity 5.4
- KDM4E (lysine demethylase 4E): biochemical pActivity 4.95
- PHKA2 (phosphorylase kinase regulatory subunit alpha 2): biochemical pActivity 4.85
